microRNA set: cell-cell adhesion (GO:0098609)
Species: Mus musculus
Database: miEAA, GO Annotations indirect mature

microRNAs (267):
mmu-let-7b-5p, mmu-let-7e-5p, mmu-miR-101a-3p, mmu-miR-103-3p, mmu-miR-105, mmu-miR-106a-5p, mmu-miR-107-3p, mmu-miR-10a-5p, mmu-miR-10b-5p, mmu-miR-1187, mmu-miR-1188-5p, mmu-miR-1190, mmu-miR-1192, mmu-miR-1194, mmu-miR-1195, mmu-miR-1198-5p, mmu-miR-1199-5p, mmu-miR-124-3p, mmu-miR-124-5p, mmu-miR-125b-1-3p, mmu-miR-126a-3p, mmu-miR-128-3p, mmu-miR-129-1-3p, mmu-miR-129-2-3p, mmu-miR-129-5p,
mmu-miR-132-3p, mmu-miR-133a-3p, mmu-miR-136-5p, mmu-miR-139-5p, mmu-miR-140-5p, mmu-miR-142a-3p, mmu-miR-145a-5p, mmu-miR-146a-5p, mmu-miR-146b-5p, mmu-miR-149-5p, mmu-miR-150-5p, mmu-miR-15a-5p, mmu-miR-15b-5p, mmu-miR-16-5p, mmu-miR-17-3p, mmu-miR-17-5p, mmu-miR-181a-5p, mmu-miR-183-5p, mmu-miR-1839-3p, mmu-miR-185-5p, mmu-miR-1892, mmu-miR-1896, mmu-miR-1902, mmu-miR-1903, mmu-miR-1904,
mmu-miR-1906, mmu-miR-1907, mmu-miR-190a-5p, mmu-miR-192-5p, mmu-miR-1928, mmu-miR-1929-5p, mmu-miR-1943-5p, mmu-miR-1948-3p, mmu-miR-1954, mmu-miR-1955-3p, mmu-miR-195a-5p, mmu-miR-1962, mmu-miR-1964-3p, mmu-miR-1968-5p, mmu-miR-1969, mmu-miR-199a-5p, mmu-miR-19a-3p, mmu-miR-19b-3p, mmu-miR-1a-3p, mmu-miR-200a-3p, mmu-miR-200b-3p, mmu-miR-202-3p, mmu-miR-202-5p, mmu-miR-203-3p, mmu-miR-203-5p,
mmu-miR-204-5p, mmu-miR-206-3p, mmu-miR-207, mmu-miR-20a-5p, mmu-miR-20b-5p, mmu-miR-210-3p, mmu-miR-212-3p, mmu-miR-212-5p, mmu-miR-214-3p, mmu-miR-215-5p, mmu-miR-218-5p, mmu-miR-221-3p, mmu-miR-222-3p, mmu-miR-223-3p, mmu-miR-24-3p, mmu-miR-26a-5p, mmu-miR-27a-3p, mmu-miR-27b-3p, mmu-miR-290a-5p, mmu-miR-291a-3p, mmu-miR-292a-5p, mmu-miR-294-3p, mmu-miR-295-3p, mmu-miR-297a-5p, mmu-miR-297b-3p,
mmu-miR-297b-5p, mmu-miR-297c-5p, mmu-miR-298-5p, mmu-miR-29a-3p, mmu-miR-29b-3p, mmu-miR-301b-3p, mmu-miR-302a-3p, mmu-miR-302b-3p, mmu-miR-302d-3p, mmu-miR-3058-3p, mmu-miR-3064-5p, mmu-miR-3065-5p, mmu-miR-3067-5p, mmu-miR-3074-2-3p, mmu-miR-3082-5p, mmu-miR-3083-5p, mmu-miR-3085-3p, mmu-miR-3086-5p, mmu-miR-3088-3p, mmu-miR-3089-5p, mmu-miR-3097-3p, mmu-miR-3098-3p, mmu-miR-30a-5p, mmu-miR-30c-5p, mmu-miR-30e-5p,
mmu-miR-3102-5p, mmu-miR-3105-3p, mmu-miR-3108-5p, mmu-miR-3110-5p, mmu-miR-3112-5p, mmu-miR-3113-5p, mmu-miR-320-3p, mmu-miR-322-5p, mmu-miR-323-5p, mmu-miR-324-3p, mmu-miR-328-3p, mmu-miR-329-3p, mmu-miR-33-5p, mmu-miR-330-5p, mmu-miR-337-3p, mmu-miR-338-5p, mmu-miR-339-5p, mmu-miR-340-5p, mmu-miR-342-3p, mmu-miR-343, mmu-miR-344d-3p, mmu-miR-344e-3p, mmu-miR-3473a, mmu-miR-3473c, mmu-miR-34a-5p,
mmu-miR-34b-5p, mmu-miR-34c-5p, mmu-miR-3569-3p, mmu-miR-3572-3p, mmu-miR-362-3p, mmu-miR-362-5p, mmu-miR-374c-5p, mmu-miR-375-3p, mmu-miR-376c-3p, mmu-miR-377-3p, mmu-miR-381-3p, mmu-miR-3965, mmu-miR-410-3p, mmu-miR-421-3p, mmu-miR-425-5p, mmu-miR-429-3p, mmu-miR-431-5p, mmu-miR-433-3p, mmu-miR-434-3p, mmu-miR-449a-5p, mmu-miR-449b, mmu-miR-449c-5p, mmu-miR-451a, mmu-miR-452-3p, mmu-miR-466a-3p,
mmu-miR-466a-5p, mmu-miR-466d-3p, mmu-miR-466d-5p, mmu-miR-466e-3p, mmu-miR-466e-5p, mmu-miR-466f, mmu-miR-466f-3p, mmu-miR-466h-5p, mmu-miR-466i-3p, mmu-miR-466i-5p, mmu-miR-466j, mmu-miR-466k, mmu-miR-466l-3p, mmu-miR-466l-5p, mmu-miR-466m-3p, mmu-miR-466m-5p, mmu-miR-466n-3p, mmu-miR-466n-5p, mmu-miR-466o-3p, mmu-miR-466p-5p, mmu-miR-466q, mmu-miR-467b-5p, mmu-miR-467e-5p, mmu-miR-467f, mmu-miR-467g,
mmu-miR-467h, mmu-miR-471-5p, mmu-miR-485-5p, mmu-miR-491-5p, mmu-miR-495-3p, mmu-miR-497a-5p, mmu-miR-499-3p, mmu-miR-499-5p, mmu-miR-503-5p, mmu-miR-505-3p, mmu-miR-5101, mmu-miR-5106, mmu-miR-5107-5p, mmu-miR-511-3p, mmu-miR-5112, mmu-miR-5113, mmu-miR-5120, mmu-miR-5125, mmu-miR-5127, mmu-miR-5135, mmu-miR-532-3p, mmu-miR-539-3p, mmu-miR-540-3p, mmu-miR-541-5p, mmu-miR-542-3p,
mmu-miR-546, mmu-miR-592-5p, mmu-miR-665-3p, mmu-miR-666-3p, mmu-miR-669b-5p, mmu-miR-669c-3p, mmu-miR-669e-5p, mmu-miR-669f-3p, mmu-miR-669m-3p, mmu-miR-669m-5p, mmu-miR-669n, mmu-miR-673-5p, mmu-miR-677-5p, mmu-miR-680, mmu-miR-683, mmu-miR-690, mmu-miR-692, mmu-miR-694, mmu-miR-6948-5p, mmu-miR-698-3p, mmu-miR-6999-3p, mmu-miR-7053-3p, mmu-miR-706, mmu-miR-709, mmu-miR-712-5p,
mmu-miR-717, mmu-miR-743a-3p, mmu-miR-743b-3p, mmu-miR-743b-5p, mmu-miR-758-3p, mmu-miR-759, mmu-miR-761, mmu-miR-7681-5p, mmu-miR-7b-5p, mmu-miR-802-5p, mmu-miR-804, mmu-miR-875-3p, mmu-miR-882, mmu-miR-883a-5p, mmu-miR-883b-5p, mmu-miR-9-5p, mmu-miR-93-5p
